# Triple Negative Breast Neoplasms

Organism: Homo sapiens
Source: Enrichr library DisGeNET
Set type: genes associated with a disease
Resource: https://www.disgenet.org

Genes (631):
SEPTIN4, ABCB1, ABCC10, ABL1, ABRAXAS1, ACSL4, ADAM12, ADAM17, ADAM8, ADAR, AGER, AHNAK, AHR, AKR1C3, AKT1, AKT3, ALDH1A1, ALDH1A3, AMPD1, ANGPT2, ANXA2, ANXA5, APEX1, APRT, AR,
ARF1, ARF6, ARHGAP24, ARHGEF28, ARID1A, ARSA, ASPM, ATAD5, ATF4, ATM, ATR, AXIN2, AXL, BABAM1, BABAM2, BAG3, BARD1, BAX, BCAR1, BCL2, BCL2L1, BCL6, BDNF, BECN1, BHLHE41,
BIRC2, BIRC5, BLTP2, BMAL1, BNIP3, BRCA1, BRCA2, BRCC3, BRD7, BTG2, BTRC, C16orf82, C1QBP, CA9, CANX, CAPN1, CASP8, CAV1, CCDC8, CCN1, CCN5, CCND1, CCNG2, CCR7, CD24,
CD274, CD276, CD44, CD47, CD5L, CD69, CDC20, CDC25B, CDC7, CDCP1, CDH1, CDH13, CDK1, CDK11B, CDK19, CDK4, CDK7, CDKN1B, CDKN2A, CENPA, CENPE, CENPK, CERT1, CHEK1, CHEK2,
CIB1, CILK1, CIP2A, CKAP4, CLDN1, CLDN7, CLU, COL11A2, COL18A1, CORO1C, CPEB2, CRABP1, CREB3L1, CRISP2, CRTC1, CRYAB, CSPG4, CT83, CTSL, CXCL5, CXCL8, CXCR4, CYP2C19, DCTN4, DDR1,
DDR2, DDX43, DEPTOR, DHX40, DIAPH3, DKK1, DNER, DNMT1, DOK1, DPYD, DROSHA, DUSP4, E2F1, E2F6, EDN1, EEF2K, EGF, EGFR, EIF2AK3, EIF4B, EIF4E, EPAS1, EPCAM, EPHA10, EPHA2,
EPHB2, EPSTI1, ERBB2, ERBB3, ERBB4, ERCC2, ESR1, ESR2, ESRRA, ESRRB, ETS1, EZH2, F3, FABP4, FABP5, FANCA, FANCD2, FANCI, FANCM, FASN, FGF2, FGFR1, FGFR2, FLNA, FMR1,
FN1, FOSL1, FOXA1, FOXC1, FOXC2, FOXF2, FOXM1, FOXO3, FOXP3, FOXQ1, FSD1, FSD1L, FZD1, FZD5, FZD7, FZD8, G6PD, GABPA, GAS1, GAS5, GATA3, GBP1, GDE1, GDF11, GFPT1,
GFRA1, GHRH, GHRHR, GLCE, GLI1, GNRH1, GPER1, GPNMB, GRB7, GREM1, GRK3, GRM1, GTF2H1, GZMB, H2AX, HBEGF, HDAC1, HDAC3, HDAC8, HDAC9, HGF, HGS, HIC1, HIF1A, HLA-C,
HMGA1, HMGA2, HORMAD1, HOTAIR, HSPA4, HSPA5, HTC2, HYAL2, IDUA, IFNB1, IGF1, IGF1R, IGF2, IGFBP3, IKBKE, IL15, IL15RA, IL18, IL1B, IL2, IL2RG, IL6, ILK, ILRUN, IMP3,
INPP4B, IRAK1, ISG15, ISL1, ISYNA1, ITGA3, ITGA5, ITGA6, ITGAV, ITGB1, ITGB3, JAK1, JAK2, KDM1A, KDM2B, KDM5B, KDR, KEAP1, KHDRBS1, KIF14, KIT, KL, KLB, KLF4, KLF5,
KRAS, KRT20, KRT5, L1CAM, LASP1, LATS1, LCN2, LDHB, LEP, LEPR, LGALS3, LINC-ROR, LINC00328, LINC01194, LMNA, LPAR3, LPIN1, LRP6, MAFK, MAGI3, MALAT1, MAP1LC3A, MAP1LC3B, MAP2K1, MAP2K7,
MAPK1, MAPK13, MAPK3, MAPK8, MAS1, MAZ, MCAM, MCL1, MDM2, MDM4, MED1, MELK, MET, MFGE8, MGMT, MIR107, MIR10B, MIR126, MIR130A, MIR130B, MIR134, MIR141, MIR143, MIR145, MIR146A,
MIR148A, MIR155, MIR17, MIR17HG, MIR182, MIR183, MIR184, MIR185, MIR193B, MIR200A, MIR200B, MIR200C, MIR203A, MIR205, MIR206, MIR21, MIR210, MIR211, MIR212, MIR217, MIR221, MIR222, MIR27B, MIR29B1, MIR301B,
MIR31, MIR31HG, MIR340, MIR342, MIR34A, MIR34C, MIR374B, MIR448, MIR451A, MIR455, MIR497, MIR532, MIR542, MIR629, MIR638, MIR655, MIR761, MIR93, MIRLET7B, MIRLET7I, MMP13, MMP14, MMP2, MMP7, MMP9,
MPEG1, MRE11, MS4A1, MSI1, MSLN, MTBP, MTDH, MTG1, MTHFR, MTOR, MTTP, MUC1, MUC16, MXD1, MYB, MYC, NANOG, NBR1, NDUFS4, NDUFS7, NEDD9, NEK2, NES, NEU1, NEURL1,
NFE2L2, NFIB, NFKB1, NHERF1, NOS2, NOTCH1, NOTCH2, NOTCH4, NQO1, NR0B2, NR3C1, NR4A1, NRP2, NT5E, NTF3, NTRK1, NTS, NUCLEOLIN, NUP62, NUSAP1, OGG1, OLFM4, ORAI1, OTUD4, P4HA2,
PADI4, PAEP, PALB2, PARP1, PCGF2, PDCD1, PDCD1LG2, PDCD4, PDGFRA, PDGFRB, PDIK1L, PDLIM4, PDPN, PEA15, PEBP1, PELP1, PFN1, PGR, PIK3CA, PIK3CB, PIK3CD, PIK3CG, PIM1, PIMREG, PIN1,
PKM, PLAUR, PLCB2, PLK1, PMAIP1, PNO1, POU5F1, PPARA, PPARG, PPL, PPP1R2C, PRKCA, PRKD3, PRKN, PRL, PROCR, PROM1, PRRX1, PRSS55, PSD4, PSMC3IP, PTBP1, PTEN, PTK6, PTPN11,
PTPN12, PTPN2, PTPN6, PTPRF, RAB1A, RAB1B, RAB25, RAC1, RAD51, RAD51B, RAD51D, RAF1, RALBP1, RASAL2, RASSF1, RBMS3, REST, RET, RIPK1, RIPK2, RND1, ROR1, RPE65, RPS27, RPS6KA1,
RPS6KA2, RPS6KA3, RPS6KB1, RRM1, S100A4, SCGB3A1, SDC1, SEMA6A, SERPINE1, SETD2, SFRP1, SGSM3, SH3GL1, SHH, SIAH1, SIN3A, SIRT1, SKI, SKP2, SLC22A17, SLC22A3, SLC25A16, SLC27A4, SLC39A6, SLC7A11,
SLC9A1, SMAD2, SMAD3, SMAD7, SMARCA1, SMARCA4, SMARCD3, SMC1A, SMURF2, SNAI2, SOAT1, SOCS3, SOX2, SOX2-SRR2, SOX4, SPAG5, SPAG9, SPHK1, SPIN1, SPZ1, SQSTM1, SRC, SRRM2, SSAV1, SSBP1,
STAT1, STAT3, STC1, SULT1A1, SUV39H1, SYK, TAC1, TAM, TBCE, TCHP, TDO2, TEAD1, TERT, TFPI2, TFRC, TGFA, TGFB1, TGFBR3, THBS1, THRB, THY1, TIPIN, TKT, TLN1, TLR9,
TMEM88, TMOD1, TMPRSS6, TMSB15A, TMSB15B, TNF, TNFRSF10B, TNFRSF11B, TNFRSF12A, TNFRSF9, TNFSF10, TNFSF12, TNFSF12-TNFSF13, TNKS, TNNT1, TOP2A, TOX3, TP53, TP53BP1, TP63, TP73, TRA2A, TRIP10, TSC1, TTK,
TWIST1, TXNIP, TXNRD2, UBASH3B, UBR5, UCN, UQCRFS1, USP2, UVRAG, VEGFA, VIM, VPS51, WARS1, WARS2, WASF3, WEE1, WNT10B, WNT3A, WT1, WT1-AS, XBP1, XPO1, XRCC1, XRCC2, XRCC3,
XRCC4, YBX1, YY1, ZEB1, ZEB2, ZHX2
